# abnormality of the pylorus

Organism: Homo sapiens
Source: Harmonizome dataset HPO Gene-Disease Associations
Set type: phenotype
Association: gene-phenotype associations by mapping disease genes to disease phenotypes
Measurement: association by data aggregation

An abnormality of the pylorus. (Human Phenotype Ontology, HP_0004400)

Genes (61):
BCR CAVIN1 CCBE1 COL18A1 CRKL CYBA CYBB DHCR7 DHODH FAT4 FGFR2 FIG4 FLNA GABRD GATA3 HDAC4 HDAC8 HNF1B HRAS ITGA6 ITGB4 KANSL1 KCNAB2 LAMA3 LAMB3
LAMC2 LTBP4 MAPK1 MED12 MTM1 NAA10 NCF1 NCF2 NCF4 NIPBL NPHS1 OTC PEX1 PEX10 PEX11B PEX12 PEX13 PEX14 PEX16 PEX19 PEX2 PEX26 PEX3 PEX5 PEX6
PIEZO2 PRDM16 RAD21 SERPINH1 SH2B1 SKI SLC2A10 SMC1A SMC3 TBX3 TFAP2A

Link: http://compbio.charite.de/hpoweb/showterm?id=HP:0004400
